Organism: Canis lupus familiaris
Source: Gene Ontology annotations
Aspect: molecular function
Evidence codes: IBA biological aspect of ancestor; IEA electronic annotation

Genes annotated directly (3):
- PNPLA7 (patatin like phospholipase domain containing 7): enables, IEA; IBA
- PNPLA6 (patatin like phospholipase domain containing 6): enables, IEA; IBA
- PLB1 (phospholipase B1): enables, IEA; IBA

Genes annotated directly: enables, IEA (12):
PLA2G15, ABHD12, ENPP2, PLA2G4B, PLA2G4F, PNPLA8, PLA2G6, LIPC, ABHD12B, PLA2G4A, PLA2G4D, PLA2G4E

Genes annotated directly: enables, IBA; IEA (4):
GDPD3 GDPD1 LYPLA2 ABHD4

GO term: phosphatidylcholine lysophospholipase A1 activity
Catalysis of the reaction: a 1-acyl-sn-glycero-3-phosphocholine + H2O = a fatty acid + H+ + sn-glycerol 3-phosphocholine.
Identifier: GO:0004622
Synonyms: phosphatidylcholine lysophospholipase A1-type activity
Parent terms: is a lysophospholipase A1 activity
